# TMEM63B

Organism: Homo sapiens
Source: miEAA, miRTarBase mature

microRNAs (5):
- hsa-miR-15b-5p
- hsa-miR-296-3p
- hsa-miR-335-5p
- hsa-miR-324-5p
- hsa-let-7b-5p
